Structure: lobula plate
Species: Drosophila melanogaster
Database: Alliance of Genome Resources curated wild-type expression
Description: Posterior domain of the adult lobula complex. It is divided into 4 layers and houses many large tangential neurons.
Identifier: FBbt:00003885
Synonyms: lobula plate neuropil; LOP; LoP
Parent terms: is a anterior ectoderm derivative; is a synaptic neuropil domain; part of lobula complex

Genes expressed here (33):
- CASK (CASK): (adult stage, immunohistochemistry) PMID:8617233
- GABA-B-R2 (metabotropic GABA-B receptor subtype 2): (adult stage, immunohistochemistry) PMID:18464935
- nAChRbeta2 (nicotinic Acetylcholine Receptor beta2): (adult stage, immunohistochemistry) PMID:11796753
- Nrx-1 (Neurexin 1): (adult stage, immunohistochemistry) PMID:17498701
- sca (scabrous): (adult stage, in situ reporter) PMID:21499254
- Octbeta1R (Octopamine beta1 receptor): (adult stage, in situ reporter) PMID:25743690
- tutl (turtle): (pharate adult stage P9, immunohistochemistry) PMID:19906964; (adult stage, immunohistochemistry) PMID:19906964
- ey (eyeless): (adult stage, in situ reporter) PMID:19140035
- mir-let7 (let-7): (adult stage, in situ reporter) PMID:23160410
- dnc (dunce): (adult stage, protein expression) PMID:1848082
- vvl (ventral veins lacking): (third instar larval stage, in situ reporter) PMID:21303851; (adult stage, immunohistochemistry) PMID:21303851; 2 more
- Eaat2 (Excitatory amino acid transporter 2): (adult stage, in situ reporter) PMID:21484805
- nAChRalpha7 (nicotinic Acetylcholine Receptor alpha7): (adult stage, immunohistochemistry) PMID:19306209
- Sh (Shaker): (adult stage, immunohistochemistry) PMID:20010822
- Cngl (Cyclic nucleotide-gated ion channel-like): (adult stage, immunohistochemistry) PMID:10886412
- Csp (Cysteine string protein): (adult stage, immunohistochemistry) PMID:8310297
- VGAT (Vesicular GABA Transporter): (adult stage, immunohistochemistry) PMID:20435823
- qvr (quiver): (adult stage, immunohistochemistry) PMID:20010822
- Mef2 (Myocyte enhancer factor 2): (adult stage, in situ reporter) PMID:19140035
- Bicra (BRD4 interacting chromatin remodeling complex associated protein): (adult stage, in situ reporter) PMID:21303851
- lncRNA:let7C (let-7 Complex): (adult stage, in situ reporter) PMID:23160410
- gogo (golden goal): (third instar larval stage, immunohistochemistry) PMID:18341990
- alpha-Man-Ia (alpha-Mannosidase class I a): (adult stage, in situ reporter) PMID:7729592
- dlg1 (discs large 1): (adult stage, in situ reporter); (adult stage, immunohistochemistry) PMID:18501681
- VGlut (Vesicular glutamate transporter): (adult stage, in situ reporter) PMID:21573163; (adult stage, in situ reporter) PMID:18302156; 1 more
- alrm (astrocytic leucine-rich repeat molecule): (adult stage, in situ reporter) PMID:22351615
- ChAT (Choline acetyltransferase): (adult stage, in situ reporter) PMID:21120933; (adult stage, immunohistochemistry) PMID:21120933
- Gycalpha99B (Guanylyl cyclase alpha-subunit at 99B): (adult stage, immunohistochemistry) PMID:7797526
- sif (still life): (adult stage, immunohistochemistry) PMID:8999801
- e (ebony): (adult stage, immunohistochemistry) PMID:12205712; (adult stage, in situ reporter) PMID:12205712; 1 more
- GluClalpha (Glutamate-gated chloride channel subunit alpha): (adult stage, in situ reporter) PMID:31535971
- robo1 (roundabout 1): (adult stage, immunohistochemistry) PMID:18215236
- wake (wide awake): (adult stage, in situ reporter) PMID:24631345
